# Bardet-Biedl syndrome 12

Organism: Rattus norvegicus
Source: Alliance of Genome Resources disease annotations
Evidence codes: IEA electronic annotation

A Bardet-Biedl syndrome that has material basis in homozygous or compound heterozygous mutation in the BBS12 gene on chromosome 4q27.

Associated genes (1):
- Bbs12 (Bardet-Biedl syndrome 12): implicated via orthology, IEA based on BBS12 (Hsa)

Identifier: DOID:0110134
Synonyms: Bardet-Biedl syndrome type 12; BBS12; BBS12-related ciliopathy; BBS12-related condition
Parent terms: is a Bardet-Biedl syndrome
